Organism: Mus musculus (genes given as human orthologs)
Source: Harmonizome dataset Allen Brain Atlas Adult Mouse Brain Tissue Gene Expression Profiles
Set type: tissue
Association: gene-tissue associations by differential expression of gene across tissues
Measurement: gene expression by in situ hybridization

High expression (1442):
RIPK1, TRIM56, GPR156, CALR3, HNRNPLL, DNA2, ABCA13, SOX11, SLA2, MAT1A, S100A6, RPL37, CD5L, RFX7, TNS3, WDR55, PDILT, TMEM273, GRN, SLC7A5, TIMP2, ALG5, PER3, C2orf68, POU2F2,
ZSWIM5, SETD5, FGFR3, DNHD1, TNFSF8, TSLIG3A, SCRG1, CALCRL, SLX9, EPB41L2, AATF, DNAJC16, ST8SIA3, E2F3, DCAF10, TLE2, MTHFD2L, SHISA2, GZMK, FAM76B, TIPIN, MKRN1, MYL6B, IL1RAPL1, GPR174,
LSM14A, YY1, LRTM1, SLIT2, LZTFL1, TGFBR1, SYCE1, DOCK7, HSPB7, SRP72, KATNA1, ZBP1, NKPD1, ZFAND2B, RYR3, RNASE13, KIFC2, TMEM165, ENTPD1, COPA, FRAT1, DRC1, OR1D2, PPAT, GHRHR,
GAST, C3orf52, RNF170, CHRNA2, PLAC1, SLC5A12, RNASE9, PACC1, MAFK, ITLN1, GIN1, ASB4, C1S, BSX, ZBTB20, RNF139, TM9SF4, IRGC, CNN1, SAV1, CPE, MLC1, RANGAP1, MOB3A, CUL7,
TTC4, PLXNC1, CMPK1, CD200, F8, MARCHF9, IL4, ATP6V1C1, LMO4, WIF1, CST7, HPRT1, AIMP2, AADAC, SPACA7, IL20RB, PIK3R4, TCEAL7, KCNE3, PIK3C2B, GNAS, ZNF426, SFT2D2, DERL2, CNTN5,
ZFAND3, ZNF565, NADK, VIM, GPR22, POLD2, SGIP1, OSBPL2, ENKUR, NIPAL1, WFDC1, OBI1, NUP155, CARTPT, KCNK13, UBASH3A, DUS4L, TCL1A, SLC7A7, FBXO8, SKIDA1, PMPCA, AQP3, MMP28, SSU72,
GNB2, FZD5, PCSK1N, IGFBPL1, NAA80, DAPK2, EPX, WNT8A, CCNH, MYOZ1, ACADVL, CHD2, TAF4B, CXCR2, CYP4F22, RPL7, UBR1, GLS, CPSF3, HFM1, TRIR, EBI3, DNAH1, MYO5B, TMEM201,
C5orf63, DNASE1, ETAA1, GRM6, INTS8, TIGD3, MTERF3, RNF38, KLK3, RPS6KB2, LMNA, H2AZ1, P2RY1, SERPINA10, CA8, TIFAB, HNMT, SFSWAP, FOXB1, SNCAIP, NXPH1, PDC, SEMA4G, ITFG1, GPR171,
FKBP6, CD1D, CCDC77, MEOX1, NXPH4, LOC102723899, MSI1, RCAN1, CCL17, MAGEL2, GTF3C2, BUB3, ACOX1, GUCY2C, GATA2, BMP15, HOXD10, OPN1LW, DEGS2, DLX1, KRT14, CXCL10, APOF, RECQL5, XBP1,
BCL2L10, PGM1, CLIC1, LANCL1, CELSR3, CD86, GRM2, C1D, RAC2, ALG9, POSTN, MANSC1, CCN4, SLC17A9, UHRF1, SGSM1, EPHA8, PARP9, GALM, KDM4B, OR4C3, FAM161B, SERPINB8, PDE9A, PGRMC1,
RPS11, ZNF250, HDGF, NPDC1, CFAP418, ZNF664, ZNF362, TMLHE, P2RX6, SEC31B, TMEM208, CAPN10, ATF7, GIGYF1, WDR73, EML6, FMO1, COL4A3, CLN3, BTK, PABPN1, P3H1, MIOX, JUND, TCF25,
ZBTB7C, RPL12, DDAH2, EPHB4, TMEM106C, CCNB1, TMUB1, BCAN, MYBPC2, DGKB, IL24, GC, PGF, IFT46, SIRT5, FRMD5, FZD8, CCL24, PAPOLA, C2, MPPED2, SCNN1G, HIF1A, PNLIP, TECRL,
TRIM63, DNAH7, HTR2A, TMEM14C, DDX39A, ADGRL2, HTATIP2, CSPP1, ACER3, C3, CACNG1, RFC4, CDK20, CHRDL1, SEMA4A, SECTM1, FGB, CXCR1, MAEL, SOX12, CLEC12A, SNX9, PPOX, TMEM204, CREM,
REG3G, HES7, MCTP1, VKORC1, N4BP2L2, CRYZ, CLU, SUV39H2, UFSP1, SLC3A1, PCNX4, SLC15A2, NAE1, GPR85, ADRM1, TKT, TNFRSF19, SURF4, PLET1, BRCA1, SLC5A11, SDF4, SLC33A2, RGL2, ZNF691,
HOOK3, ANXA9, NUFIP1, BAIAP2L1, SYT5, PCDHB16, TP53RK, CAAP1, HSP90B1, RASSF6, VASH1, FBLN1, ANXA13, MMAA, APOBEC3B, SPON2, LRRC45, CDC14A, AFM, TNFRSF11B, PTGS2, GRIP1, USP53, ITM2B, COL6A2,
RIMOC1, PELO, PSMG2, COL4A1, P2RX7, MORN3, CPN1, CHDH, ELL, SLC7A6OS, SPRY1, AFF3, CRLF2, C18orf54, ECE2, MSRB2, MYEF2, RFX1, BAZ2B, CENPF, MOGAT2, RER1, AGRP, AARSD1, TOR2A,
ALPG, FXYD5, TNFAIP3, TMEM95, GET4, GTF2I, HDC, SCN11A, IMPA2, AADAT, GRM7, ATF3, ZDBF2, PPIL6, TMEM97, ELOVL3, CBFA2T2, TERF1, GBP7, B3GALT4, SYTL4, ZG16, IL6R, CERS3, CFAP58,
CHST7, KIAA1328, SMC5, RPS6KA6, PTAFR, CTXN2, MTHFR, PPM1M, SERPINB12, EXOC6, SELL, ATP5MC1, RETN, BTN1A1, DNASE1L3, ZNF410, LMBR1L, RNF128, OSTC, MARCKSL1, ALKBH4, GGPS1, UBQLN1, SLC35A1, PSMG3,
MPZL2, GABRQ, ALG14, RBM11, NEU4, NSMCE1, NXPE2, SSH3, STK4, POFUT2, B4GALT4, DPYSL5, RPS6, ATP13A5, AGPAT5, ZSCAN30, LRRC43, SLC38A7, ARMC12, BARHL2, RALGAPB, PLA2G12A, TIMP1, H2BC10, PATL1,
MYL12B, BIRC5, ANK3, AOX1, CLCC1, DENND4B, SNAP47, MYOM3, TAPBPL, CDK5, SS18, NALF1, TMPRSS6, PAH, D2HGDH, SRSF3, KCNMB3, ERCC8, TMEM163, ARL14, BLK, STMN4, HNRNPF, SIGLECL1, CETN3,
ZC3H12D, ODAD1, RHPN2, CPA5, TCEA2, THAP1, ZFP82, EPCAM, CHPT1, RPL4, ZNF286A, LTC4S, ILK, MMP11, PIEZO2, MYCBPAP, UBE2O, PPEF2, SLC26A1, GPX6, EXOSC2, STAT3, FAM178B, FASTKD4, COL5A2,
VWA3A, TP53BP1, NPR2, NUF2, RPGR, OAF, MSN, TXNL4A, YDJC, SLC33A1, ADM, PPEF1, SLC6A6, IL18BP, ABCC9, ABHD14B, PNMT, STAT5B, GNL3L, GRXCR2, GSX1, IGSF1, ZCWPW1, RBM4, YJU2,
IKZF1, EPB41L5, MCRIP2, CLCA1, TLR1, ARL6, PHEX, SERPING1, C1QTNF2, KDM8, USP21, CENPO, CELSR1, LOX, LNPK, SLC25A35, KTI12, STAB1, DPEP1, NYAP1, MCFD2, PCDHGA12, VPREB3, CDX2, LEPR,
FAM114A2, C9orf40, ZNF462, ENPP1, ASF1B, CALCR, CD63, GDPGP1, RABL2A, AKR1B10, SGMS1, C11orf24, PPP1R14D, FLT1, DDX47, SLC35H1, LDB1, NUP210, DLX3, DCDC2, AP5S1, TMEM117, RPL19, UBR4, CREB3L3,
ELF2, CSNK2A1, RALA, CST11, CEPT1, PRPH2, FOSL2, PHYH, ALDH2, TOLLIP, PAFAH2, PKD2, MEP1A, TEX44, NRSN1, CSGALNACT2, RASSF9, ST18, PLCB3, CERS5, TAC1, PLA2G6, KRT17, HTR3B, TNXB,
EGF, SMIM14, KLHL10, PCBD1, RPL6, CSTPP1, EXOSC10, RPS2, CYP26A1, GCK, ARHGAP36, AAR2, DMBX1, IFNAR1, USP24, SSBP1, TP53I11, SPZ1, ECHDC1, MMP15, PELI2, FANCB, PIWIL4, NME2, TMEM53,
TRIM31, GLB1L2, ATP8B2, TMEM9B, OR51I2, WDR46, RCL1, ADCK5, PILRA, ARHGEF17, TSPOAP1, TOR1A, DUSP13B, DMWD, GPC4, ZNF91, ZNF580, ZMYM3, GJB5, CCL2, HSD17B10, FAM149B1, FAR1, PSKH1, FBP2,
GNAO1, CD80, TNRC6A, STMND1, ASB6, MTCL3, CD3E, NDRG2, STX5, TXNDC11, EIF2AK2, EPYC, HNF4A, MYPN, SHISA9, GPX3, OPN4, SCG2, NDN, SNAPC2, CEP15, DNAJC24, PSMD4, FGF14, CHRM5,
LRRC42, EFNA5, REPS1, TMEM219, PRRX1, TSC22D1, ARHGAP6, PACRGL, SRD5A1, ACOXL, F3, TMEM229A, IL1R2, P3H4, C1orf53, DPF2, MTMR10, RPL35, EDDM3B, FGF20, PPIH, ARID3B, TRAM2, SRBD1, SLC18A2,
SOD1, INO80C, TIPARP, EIF2S1, OR51F2, ART5, SSPN, EVL, NUBP2, FRG1, UTF1, CAMK2G, CITED1, GPR35, CLDN10, SESN3, FREM2, REC8, CCL22, DUSP19, TMEM185B, SIRT3, NOP56, KCNE4, C11orf91,
EXOSC3, ARHGAP17, NEURL2, SLC12A3, KHK, CEP41, SUPT6H, SERPINA12, RALGPS2, TMEM79, POPDC1, ERO1A, CMC2, RAB11FIP3, MAP7D3, WASHC1, CRTAP, IL13RA1, FHL1, FBXO32, PLIN5, LONRF3, SRSF2, RNF40, EIF4EBP1,
SHQ1, AFF4, NKIRAS2, CA3, AUNIP, OR52B2, ERGIC1, OTOR, MPDU1, CCDC191, TRIM28, CHTF18, CFAP52, BDKRB1, CIB1, TSPAN3, C3orf38, AURKA, SLC17A6, MZF1, C1orf35, TAP2, P2RX2, MEOX2, TSLP,
ADGRV1, WDR81, EPPIN, PTS, USE1, CYP1A1, GP9, ADAM28, ZNF346, SBNO1, SLC5A3, POU2AF1, LIAS, ANAPC13, ADCYAP1, RNF144B, OAZ1, STAT5A, GDPD2, ENTREP1, SCARA5, POLR2K, EPGN, DYRK1A, IL21,
JUN, CD180, SETD4, OPTC, GJB2, SEC61G, RARA, GOLPH3L, CDK18, PRMT6, CLIP2, KLF4, KAT8, MAST1, PTPRO, MYH7, ANKMY2, ADI1, TMC8, CRTC3, C1GALT1, MCM3AP, TMEM176B, THOC3, GDF9,
NUP43, DDX3Y, RRAS2, HYAL1, FGG, DONSON, PARVG, CMKLR2, SMS, TXNRD2, PRSS50, UTS2, TSLIG2, MAGEE2, SMC1B, NOP16, ARMC8, SLC44A4, DNAAF5, MASP2, KLHL18, PCDHGC4, RASGRP3, RWDD2B, FEM1B,
ZNF444, STARD4, CATSPER3, POLQ, PGLYRP2, TRAK1, EIF4EBP2, TSTD1, MTM1, AHCTF1, ALPK1, DAPL1, SYNPO2L, DPM3, CAPN6, PWP1, ZBTB14, SDC4, TSN, AGBL2, PELI1, AAMDC, PDGFD, USP19, SUOX,
CDC25C, FAT3, BCAR3, RPS27L, SLC6A11, NOTCH4, ERBB2, TRAF3IP2, TMEM209, MCCC1, EXOSC1, PRMT2, SLC7A10, ITIH3, NOTO, DBR1, GRTP1, NLRX1, NKAIN4, ERP44, BRD8, GRAP2, KRTCAP2, GALNT15, DERA,
SLC25A27, ANKRD10, CISD2, AMT, FXYD1, AKT1, NXT1, WEE2, ALDH1L2, FSCN2, PLK4, TMT1B, HSD17B6, SFRP2, TAF1D, CCNE2, DDX5, POU2F1, LBX1, MGARP, PDLIM2, FGF3, RCN2, CACNA2D1, DMTN,
GPX7, CHST9, FBXO25, FXR2, TRIB3, ELOF1, FAH, MKLN1, ACSS1, ZNF267, CANT1, PTPN9, DPH6, C14orf119, RNF152, DPH2, UPK1B, EDEM1, GABRP, NGFR, ATP6V0A4, UNC5D, RPS25, CNIH3, HOXB6,
HSD17B2, RPRM, UMPS, ZNF22, PKP1, GRHPR, MS4A7, MBL2, EYA2, TMIE, SP110, CEP57, THAP2, RPS10, ADAMTS12, ZNRD2, YAE1, DUOXA1, DNER, RHAG, STX3, FBXL5, GPANK1, C10orf62, SULT1C3,
LMTK3, PECR, FCGR2B, DNASE2, STXBP2, BIRC6, EXOSC7, COL20A1, NFIL3, B3GNT8, TMEM222, TEX11, GRIN2D, MATN4, ADH1C, VIL1, KLHL22, APBA1, IL17RC, EFHD1, SLAMF1, ACTRT2, SIX3, RGS7, CCDC32,
AIF1L, SLC51A, TLR2, TNFSF18, TEX9, RAD51AP1, CCDC82, RNF115, RSU1, LRRC30, POLR1F, FASTKD5, CCL28, PDLIM7, SLC35E4, BRD3, ANKRD29, RAX, EMC3, NCAM2, CBX2, GOLGA5, HADH, NLRP5, TCIM,
GPRC6A, UNC5B, PRSS41, KLKB1, CD44, RCC1, KCTD19, UBE2A, FECH, CLDN8, CBLIF, PARD6G, LIF, TSR3, ODAD2, ZNF711, SNX11, ARMC3, ZDHHC23, CST8, FCER1G, EVI2B, GPAT4, AREG, LCN2,
DNAJC11, CHORDC1, SLC26A2, LIM2, LRRC40, HLF, SLC16A10, PARP8, STK11IP, ADAMTS1, RPS16, ALDH16A1, HADHB, KLF15, DND1, PSMD14, POLE, SLC2A9, TAF4, POU3F2, ZNF43, FAM227B, DNAJC19, MTSS2, DYRK1B,
BPI, PRG2, ORC5, EXOSC5, ADAMTSL4, SFN, CLNK, TTC8, FANCD2OS, MMS19, ABCB11, TMED3, PROM2, ARMC7, METTL22, SRCAP, CYP2E1, CCNB2, TRMT2A, GET3, MAN2A1, CBR1, WDFY4, MYOCD, ARF6,
CCDC59, TM4SF4, BTRC, HTRA2, CMTM8, EIF4A3, IFT172, MPP4, TMPRSS11D, TMEM144, PLSCR3, USP42, PIPOX, KATNBL1, SKA2, WBP1, CDK7, SGSM2, C1orf50, SEPTIN5, TTC29, TDRD7, IL38, LENEP, CFAP54,
ARHGEF1, ABHD16A, ZFYVE19, TAS2R40, SET, LUM, ENO4, RPL8, SMCO1, MTMR9, HPCAL1, KERA, IKBKB, SLC28A2, CTSK, PABPC4L, BATF3, MAPKAPK3, SCGB3A1, ENKD1, PLA1A, DBN1, CNR2, PIGC, PLCD1,
MBD6, LIPT1, P2RY14, VMA22, MGAT1, RNF145, ARRDC1, CIMIP4, FREM1, SLC35A4, ADAT1, HDAC5, SPIC, IFT74, MTMR4, IAH1, GPN3, EMP3, GNMT, BMAL1, LARS2, TUT1, NAA15, SINHCAF, HHAT,
BTNL2, RPP21, PYGL, RIPOR3, RAB24, ALCAM, HOXB13, METTL25B, CDS2, FAM53A, GPC6, METAP1D, PITX2, DDO, ANKUB1, TRAPPC5, EBPL, XIRP1, ARPC1B, SLC36A4, ESR1, RAD51D, P4HA2, ACCS, RPS12,
RIPPLY3, MMP9, AXL, MS4A8, GRIN1, LRRC55, SCYL1, GJB6, MKRN2OS, F10, OVGP1, ST7, ETNK1, GALNT13, MAP3K20, LFNG, COMMD8, GFPT2, RASSF7, DCTD, ABCA6, TGIF2LX, GNB1L, DNAAF2, FARS2,
HCK, SLC27A2, BCAP31, BEND5, EIF5A, EPCIP, TRAF5, SERPINA11, SPATA4, SCAMP4, MAOB, AIRE, ANXA4, LAD1, ARG1, NIPSNAP3A, ZC2HC1C, C19orf47, RNPEPL1, BTN2A2, L3HYPDH, SSBP4, NAGPA, COQ4, SOX2,
ZNF526, CGRRF1, G3BP1, VAMP2, PLEKHO2, LIME1, CIC, MYH4, MARVELD3, ZSWIM3, PDIA2, SLC17A2, INTS4, CCDC15, ZPR1, KCTD10, UGT1A4, ERCC6L, SLC26A8, DNAJB12, DYNLT4, BAIAP3, CAPNS1, KRT81, UQCRQ,
FAM220A, TBC1D8B, RGS1, TNFAIP6, OR2V2, METAP2, NHERF4, RNF135, MED7, TUBE1, CCDC47, NCAM1, TNS2, ARL16, ANKS6, CEBPA, NLRP3, CTNS, PPP1R16A, CCDC127, PNMA2, IFT70A, RNF185, TOR4A, DCPH1,
RAN, PRKAG2, CDC73, URM1, FOLR2, TAS2R42, MYNN, FOXR1, IPO9, RFC3, CIDEB, HECA, HTT, GET1, TREX1, SDS, HPX, PGLYRP1, TPD52, SMARCA1, SMC2, TMEM101, EMC6, BICRA, RBMX2,
FCN1, CIAO3, MORC3, E2F1, TTLL9, SFXN1, C14orf180, PRKACB, NDUFB4, KCNV2, TMEM67, SBNO2, MGAM, ZCCHC9, LMO7, NANS, ART4, NAB2, PLA2G10, G6PC1, ANKS4B, B3GNT7, YTHDF2, PARD3B, CRIPTO,
MUC15, MAPKAP1, SNAP23, PLAGL1, FHIT, GLDC, NLRP2, REEP2, RPS19, IL17D, CNGA2, SNU13, TMEM145, NKG7, CD274, ERLIN2, PHACTR4, RAG1, GRM1, SMARCD3, SH3PXD2B, NCOA4, PDE4B, TFCP2, ISY1-RAB43,
SLC9B1, MOSMO, TMEM9, PTGR2, TUBG2, ACADS, TBKBP1, ANAPC4, OXA1L, ATAD3A, KIF18A, OPRM1, VWA1, WDR6, CPSF4L, NPFF, CDKN2C, PANX3, DCAF7, ITGB7, UBE3A, KISS1, MIS18BP1, KDM5B, SERINC4,
MSR1, CCNC, IFT140, GPRC5A, CFAP44, PM20D2, RGS18, CD7, CNGB3, SVBP, NAA60, SEC61B, DAP3, TRA2B, ETV4, PROC, MACROD1

Low expression (186):
GRIA3 FBXL20 PLS1 DCUN1D3 LYSMD1 PPM1L NEB KLHL30 ASPRV1 ANKMY1 POM121L2 LGI1 GEMIN8 CACNG3 ING1 G0S2 STAR TMEM252 KCND3 BOLA3 PSMD6 IFT122 BICD1 DUSP5 NSMF
ALG8 GNA12 LIN7B YRDC ZNF707 ELOA RLF RTN3 RNF133 LRFN4 UPK2 YKT6 NEK9 CKMT2 SLC44A1 PSMC3 ANKRD33B TBC1D30 CCNE1 FBRSL1 OPA1 AK9 GARRE1 RASA3 ATXN3
TRIM65 ADRA1A ATP2B2 BORCS8 NDUFB6 RNF220 RAD51C CCDC93 SPARCL1 POLR3G TNKS EVC2 ANKRD40 CNDP2 VMO1 MRPL49 ZNF775 SRRM4 SFTPC ZNF112 KHDRBS1 CLMN RETREG3 MRPL30 GLMN
ZNF771 SPRY3 KCNJ12 KMT5A CDHR1 SLC6A17 PDS5A GPD1 SLC25A16 HAAO HOXD3 FGD4 RAB11FIP2 PPP2R5E IBTK ANAPC11 SRPK1 AP1S3 ORAI3 FGD1 JSRP1 TLK1 TBCCD1 ACTR1B NUDT19
SPATA13 RNF25 LETM1 EID2 VIRMA STIM2 TRA2A SPTY2D1 RHOB RTP1 RHBDD3 ECSCR TMED7 DIS3 PMS2 TRIM35 HAUS5 PHIP TAOK3 PIGQ ABLIM1 DDX54 TMEM81 NDUFAF4 NAT9
LUC7L2 NEFH TMEM14A ZNF48 NUP62 ACAD11 HMGXB4 DNTTIP2 EHD1 POFUT1 HOMER3 FBXO31 DHX37 EVI5 CNKSR1 AP1M1 ZWILCH NFKBID AFG3L2 NQO1 TSKS IL40 ENTPD7 SERF2 USP12
ESF1 CXCR3 TMEM151B ZYG11A SVIL LASP1 CIT DDX28 DYNC2LI1 SACK1A KAT6A HSPE1 FABP2 HPS3 SORBS1 PRPF39 GXYLT1 SH3BGRL3 TLN2 NAA40 STAP1 TPPP2 CLDND1 WDR20 TSHZ1
SERPINE2 PRAF2 TMEM71 ZNF329 SGCB CAMKMT WWC2 ATP5MJ TC2N BSN KCTD2

Set: ventral tuberomammillary nucleus, intermediate part (histaminergic)
